Organism: Xenopus tropicalis
Source: Gene Ontology annotations
Aspect: molecular function
Evidence codes: IBA biological aspect of ancestor; IEA electronic annotation

Genes annotated directly (1):
- ap1ar: enables, IEA; IBA

GO term: AP-1 adaptor complex binding
Binding to an AP-1 adaptor complex. The AP-1 adaptor complex is a heterotetrameric AP-type membrane coat adaptor complex that consists of beta1, gamma, mu1 and sigma1 subunits and links clathrin to the membrane surface of a vesicle. In at least humans, the AP-1 complex can be heterogeneric due to the existence of multiple subunit isoforms encoded by different genes (gamma1 and gamma2, mu1A and mu1B, and sigma1A, sigma1B and sigma1C).
Identifier: GO:0035650
Parent terms: is a protein-containing complex binding
